Organism: Mus musculus
Source: Gene Ontology annotations
Aspect: biological process
Evidence codes: ISO sequence orthology; ISS sequence or structural similarity

Genes annotated directly (1):
- Rab8b (RAB8B, member RAS oncogene family): involved in, ISS; ISO

Further genes annotated to more specific terms (45):
Actn1, Actn2, Actn3, Ajuba, Arhgap6, Bcl2, Bcr, Cdh11, Cgnl1, Col17a1, Coro2b, Cttn, Dlc1, Dst, Fermt2, Fn1, Itga2, Itga5, Itgav, Itgb3, Itgb4, Lama3, Lamc1, Pdpk1, Peak1,
Pip5k1a, Plec, Prickle1, Ptk2b, Ptprk, Pxn, Rcc2, Rhod, Rhpn1, Sorbs1, Src, Ston1, Taok2, Tesk2, Thsd1, Thy1, Tln1, Tns1, Tspan11, Whamm

GO term: cell-substrate junction organization
A process that is carried out at the cellular level which results in the assembly, arrangement of constituent parts, or disassembly of a cell-substrate junction. A cell-substrate junction is a specialized region of connection between a cell and the extracellular matrix.
Identifier: GO:0150115
Parent terms: is a cell junction organization
Child terms with annotated genes: cell-substrate junction assembly (44); cell-substrate junction disassembly (2)
